GO term: positive regulation of signal transduction
Species: Caenorhabditis elegans
Database: Gene Ontology annotations
Description: Any process that activates or increases the frequency, rate or extent of signal transduction.
Identifier: GO:0009967
Synonyms: up regulation of signal transduction; up-regulation of signal transduction; upregulation of signal transduction
Parent terms: is a regulation of signal transduction; is a positive regulation of cell communication; is a positive regulation of signaling; is a positive regulation of response to stimulus
Regulates: positively regulates signal transduction
Child terms with annotated genes: positive regulation of Wnt signaling pathway (19); positive regulation of fibroblast growth factor receptor signaling pathway (1); positive regulation of Notch signaling pathway (18); positive regulation of smoothened signaling pathway (1); positive regulation of insulin receptor signaling pathway (3); positive regulation of transmembrane receptor protein serine/threonine kinase signaling pathway (14); positive regulation of ERBB signaling pathway (2); positive regulation of intracellular signal transduction (62); positive regulation of integrin-mediated signaling pathway (2); positive regulation of apoptotic signaling pathway (2)
Aspect: biological process
Evidence codes: IEA electronic annotation

Genes annotated directly (1):
- Y46G5A.29 (uncharacterized protein): involved in, IEA

Further genes annotated to more specific terms (120):
- air-2 (Aurora/IPL1-related protein kinase 2)
- apr-1 (Adenomatous polyposis coli protein;Adenomatous polyposis coli protein-related protein 1)
- arr-1 (Beta-arrestin arr-1)
- bed-2 (BED-type domain-containing protein)
- bir-1 (Chromosomal passenger complex protein bir-1)
- bre-4 (Beta-1,4-N-acetylgalactosaminyltransferase bre-4)
- bre-5 (Beta-1,3-galactosyltransferase bre-5;Hexosyltransferase)
- C02F5.13 (TM2 domain-containing protein C02F5.13)
- C03H12.1 (PITH domain-containing protein;Thioredoxin domain-containing protein)
- C28A5.6 (Protein kinase domain-containing protein)
- C41D11.9 (TM2 domain-containing protein C41D11.9)
- cdc-7 (non-specific serine/threonine protein kinase)
- cdf-1 (Cation diffusion facilitator family protein 1;Zinc transporter 1)
- cebp-1 (CCAAT/enhancer-binding protein homolog 1)
- csc-1 (Chromosome segregation and cytokinesis defective protein 1)
- csnk-1 (Casein kinase I gamma)
- cyk-3 (Ubiquitin carboxyl-terminal hydrolase cyk-3)
- daf-11 (Receptor-type guanylate cyclase daf-11;guanylate cyclase)
- daf-18 (Phosphatidylinositol 3,4,5-trisphosphate 3-phosphatase and dual-specificity protein phosphatase daf-18)
- daf-2 (Insulin-like receptor subunit beta;Protein kinase domain-containing protein;receptor protein-tyrosine kinase)
- daf-4 (Cell surface receptor daf-4;Serine/threonine-protein kinase receptor;receptor protein serine/threonine kinase)
- dbl-1 (Protein dbl-1)
- ddr-2 (Discoidin domain-containing receptor tyrosine kinase B)
- dos-1 (Delta and osm-11 homolog protein 1)
- dos-3 (Delta and OSM-11-like)
- egl-15 (Myoblast growth factor receptor egl-15;receptor protein-tyrosine kinase)
- ego-2 (BRO1 domain-containing protein)
- F35H12.1 (Schwannomin interacting protein 1 C-terminal domain-containing protein)
- F36F2.1 (Actin-binding Rho-activating protein)
- F39C12.1 (GATOR2 complex protein MIO zinc-ribbon like domain-containing protein)
- F45F2.10 (ANK_REP_REGION domain-containing protein)
- fem-3 (Sex-determination protein fem-3)
- flcn-1 (Folliculin;Folliculin DENN domain-containing protein;UDENN FLCN/SMCR8-type domain-containing protein)
- frm-7 (FERM domain-containing protein)
- gakh-1 (Protein kinase domain-containing protein)
- gasr-8 (uncharacterized protein)
- gcy-22 (Receptor-type guanylate cyclase gcy-22)
- gcy-6 (Receptor-type guanylate cyclase gcy-6)
- gid-8 (CTLH domain-containing protein)
- gpn-1 (GlyPicaN)
- hecd-1 (E3 ubiquitin-protein ligase;E3 ubiquitin-protein ligase hecd-1)
- hen-1 (HEsitatioN behavior)
- K09C6.2 (Protein kinase domain-containing protein)
- K09C6.7 (Protein kinase domain-containing protein)
- K09C6.8 (Protein kinase domain-containing protein)
- kin-20 (Casein kinase I isoform delta)
- ksr-1 (Kinase suppressor of Ras A)
- let-23 (Receptor tyrosine-protein kinase let-23;receptor protein-tyrosine kinase)
- let-756 (Protein let-756)
- let-765 (Protein strawberry notch homolog)
- lin-18 (Inactive tyrosine-protein kinase RYK)
- lmtr-2 (Ragulator complex protein LAMTOR2 homolog)
- lmtr-3 (Late endosomal/lysosomal adaptor and MAPK and MTOR activator 5)
- lmtr-5 (Late endosomal/lysosomal adaptor and MAPK and MTOR activator 5)
- M18.6 (CULT domain-containing protein)
- mdt-29 (Mediator of RNA polymerase II transcription subunit 29)
- mel-26 (Protein maternal effect lethal 26;Protein roadkill)
- mig-14 (Protein wntless homolog)
- mpz-1 (PDZ domain-containing protein)
- mrpl-4 (Large ribosomal subunit protein uL4m)
- msp-77 (Major sperm protein 77/79)
- msp-79 (Major sperm protein 77/79)
- nck-1 (NCK (Non-Catalytic region of tyrosine Kinase) adaptor protein family)
- ndk-1 (Nucleoside diphosphate kinase)
- npp-18 (Nucleoporin SEH1)
- npp-20 (Protein SEC13 homolog)
- oma-1 (CCCH-type zinc finger protein oma-1)
- oma-2 (CCCH-type zinc finger protein oma-2)
- osm-11 (Notch ligand osm-11)
- osm-7 (uncharacterized protein)
- otub-4 (ubiquitinyl hydrolase 1)
- pde-6 (Phosphodiesterase;putative 3',5'-cyclic phosphodiesterase pde-6)
- pin-2 (LIM domain-containing protein pin-2)
- png-1 (Peptide-N(4)-(N-acetyl-beta-glucosaminyl)asparagine amidase)
- pod-1 (Coronin-7)
- prk-2 (Serine/threonine-protein kinase prk-2)
- ptp-2 (Tyrosine-protein phosphatase non-receptor type ptp-2)
- raga-1 (GTP-binding protein)
- ragc-1 (Ras-related GTP-binding protein C)
- rgef-1 (Ras guanyl-releasing protein 3)
- rheb-1 (GTP-binding protein Rheb homolog 1)
- rict-1 (RICTOR_N domain-containing protein;Rapamycin-insensitive companion of mTOR domain-containing protein)
- riok-1 (Serine/threonine-protein kinase RIO1)
- rod-1 (Kinetochore-associated protein rod-1)
- rps-3 (Small ribosomal subunit protein uS3)
- sel-12 (Presenilin sel-12)
- sel-5 (Serine/threonine-protein kinase sel-5)
- sel-7 (Putative transcription factor sel-7)
- sma-10 (Leucine-rich repeats and immunoglobulin-like domains protein sma-10)
- sma-3 (Dwarfin sma-3)
- sma-6 (Serine/threonine-protein kinase receptor sma-6)
- soc-2 (Leucine-rich repeat protein soc-2)
- spdl-1 (Spindly-like protein spdl-1)
- sul-1 (Putative extracellular sulfatase Sulf-1 homolog)
- sup-17 (Disintegrin and metalloproteinase domain-containing protein 10 homolog)
- sur-7 (SUppressor of activated let-60 Ras)
- sut-6 (FHA domain-containing protein)
- svh-1 (Serine protease svh-1)
- svh-2 (Tyrosine-protein kinase receptor svh-2)
- T14B4.3 (VWFA domain-containing protein)
- T14E8.2 (uncharacterized protein)
- T26C12.3 (RING-type domain-containing protein)
- tag-243 (Costars domain-containing protein)
- tpa-1 (Protein kinase C-like 1)
- tsp-12 (Tetraspanin-12)
- tsp-14 (Tetraspanin-14)
- tsp-21 (Tetraspanin-21)
- ubc-13 (Ubiquitin-conjugating enzyme E2 13)
- ubh-1 (Ubiquitin carboxyl-terminal hydrolase)
- ubr-5 (E3 ubiquitin-protein ligase UBR5)
- uev-1 (Ubiquitin-conjugating enzyme E2 )
- unc-40 (Netrin receptor unc-40)
- unc-97 (LIM domain-containing protein unc-97)
- vha-20 (Renin receptor-like C-terminal transmembrane spanning segment domain-containing protein)
- W05B10.4 (Ras-associating domain-containing protein)
- wac-1.1 (WW domain-containing protein)
- Y57A10A.31 (RING-type domain-containing protein)
- Y66D12A.21 (TM2 domain-containing protein Y66D12A.21)
- Y67H2A.2 (Kelch domain-containing protein 10)
- zyg-1 (putative serine/threonine-protein kinase zyg-1)
